# all-trans-retinol binding

Organism: Sus scrofa
Source: Gene Ontology annotations
Aspect: molecular function
Evidence codes: IBA biological aspect of ancestor; IEA electronic annotation

Binding to all-trans-retinol.

Genes annotated directly (2):
- CYP2W1 (cytochrome P450 family 2 subfamily W member 1): enables, IEA
- RBP1 (retinol binding protein 1): enables, IBA

Identifier: GO:1904768
Parent terms: is a retinol binding
